Phenotype: abnormal peroxisome morphology
Species: Mus musculus
Database: Mouse Genome Informatics, Mammalian Phenotype annotations of single-gene genotypes
Description: any structural anomaly of a small cytoplasmic organelle enclosed by a single membrane that contains peroxidases and other enzymes which are important for a variety of metabolic processes including free radical detoxification, lipid catabolism and biosynthesis, and hydrogen peroxide metabolism
Identifier: MP:0014010
Synonyms: abnormal peroxisomal morphology; abnormal peroxisome vesicle morphology
Parent terms: is a abnormal intracellular organelle morphology

Genes whose perturbation gives this phenotype (8):
- Pex11a (peroxisomal biogenesis factor 11 alpha): Pex11a<tm1Sjg>/Pex11a<tm1Sjg> PMID:12417726
- Pex13 (peroxisomal biogenesis factor 13): Pex13<tm1.1Crne>/Pex13<tm1.1Crne> PMID:12897163
- Acbd5 (acyl-Coenzyme A binding domain containing 5): Acbd5<tm1a(EUCOMM)Wtsi>/Acbd5<tm1a(EUCOMM)Wtsi> PMID:33244184
- Sox17 (SRY (sex determining region Y)-box 17): Sox17<SHIVA>/Sox17<+> PMID:25141153
- Abcd3 (ATP-binding cassette, sub-family D member 3): Abcd3<tm1Safe>/Abcd3<tm1Safe> PMID:25168382
- Pex1 (peroxisomal biogenesis factor 1): Pex1<tm1.1Hrw>/Pex1<tm1.1Hrw> PMID:31207289
- Pex11b (peroxisomal biogenesis factor 11 beta): Pex11b<tm1Sjg>/Pex11b<tm1Sjg> PMID:12024045
- Dnm1l (dynamin 1-like): Dnm1l<tm1.2Miha>/Dnm1l<tm1.2Miha> PMID:19578372; Dnm1l<Py>/Dnm1l<+> PMID:20585624
